Organism: Homo sapiens
Source: GeneSigDB
Tissue: Viral
Study organism: Human
Platform: Custom cDNA Array
Source paper: PMID 18959789, Table41

Genes (10):
EIF5A2 GAS6 SYK ITPA FNBP1 ABCG2 MICA SP110 CHN1 WFDC1

Signature: Viral_Zekri08_12genes
Table 4: Genes involved in the molecular function of the up regulated genes
